Organism: Mus musculus
Source: miEAA, miRWalk Diseases mature

microRNAs (2):
mmu-miR-206-3p mmu-miR-326-3p

microRNA set: Sclerosis
